GO term: positive regulation of glomerular filtration
Species: Rattus norvegicus
Database: Gene Ontology annotations
Description: Any process that activates or increases the frequency, rate or extent of glomerular filtration. Glomerular filtration is the process whereby blood is filtered by the glomerulus into the renal tubule.
Identifier: GO:0003104
Parent terms: is a regulation of glomerular filtration; is a positive regulation of multicellular organismal process
Regulates: positively regulates glomerular filtration
Aspect: biological process
Evidence codes: IDA direct assay; IMP mutant phenotype; ISO sequence orthology; ISS sequence or structural similarity

Genes annotated directly (4):
- F2rl1 (F2R like trypsin receptor 1): involved in, IDA PMID:12644441
- Gas6 (growth arrest specific 6): involved in, IDA PMID:18374201
- Pdgfb (platelet derived growth factor subunit B): involved in, ISS; ISO
- Gja1 (gap junction protein, alpha 1): involved in, IMP PMID:18046320
